Organism: Homo sapiens
Source: LncTarD

Positively regulated targets (1):
- VEGFA (vascular endothelial growth factor A): Lung squamous cell carcinoma, ceRNA(miR-511-5p), angiogenesis(+);cancer progression(+);cell proliferation(+);cell migration(+); PMID 32473645

Regulator (lncRNA or gene): LINC00173.v1 (long independently transcribed non-coding RNA 173)
